Organism: Homo sapiens
Source: Enrichr library Rummagene signatures
Set type: gene sets mined from supplementary tables of open-access papers
Resource: https://rummagene.com/

Labelled down (222):
ABHD2, ACACB, ACADS, ACAT1, ACMSD, ACSL1, ADH1A, ADH1B, ADH1C, ADH4, AFM, AGXT, AGXT2, AKR1D1, AKR7A2, AKR7A3, AKR7L, ALDH8A1, ALDOB, AMBP, ANG, ANO1, ANPEP, APOA1, APOA5,
APOC3, APOF, APOH, AQP3, ASL, ASPDH, ASPG, ASS1, ATF5, BCHE, BDH2, C5, C6, C7, C8A, C9, CAT, CD14, CD209, CDA, CFHR3, CFHR4, CFP, CIDEB, CLEC1B,
CLEC4G, CLRN3, CMBL, CNDP1, COLEC10, COLEC11, CRHBP, CTH, CXCL12, CXCL14, CYP1A2, CYP2A13, CYP2A6, CYP2A7, CYP2B6, CYP2C18, CYP2C19, CYP2C9, CYP4A11, CYP4A22, CYP4V2, CYP8B1, DAO, DBH, DCN,
DEFB1, DIO1, DNASE1L3, DPYS, DUSP1, ECM1, EGFR, EGR1, ENO3, ERRFI1, ETFDH, F11, F13B, F9, FABP1, FBP1, FCN1, FCN2, FETUB, FGFR2, FOS, FTCD, FURIN, FXYD1, FXYD2,
G6PC1, GBP4, GBP7, GC, GCKR, GHR, GLDC, GLS2, GNE, GOT1, GPD1, GSTZ1, GYS2, HABP2, HAL, HAMP, HAO1, HAO2, HBB, HBD, HES1, HGFAC, HMGCS2, HPGD, HPX,
HRG, HSD17B13, IER2, IFITM1, IFITM3, IGF1, IGF2, IGFALS, IGFBP3, IGFBP4, INHBC, INHBE, KDM8, KLKB1, LCAT, LIPG, LY6E, LYVE1, MARCO, MASP1, MBL2, MFSD2A, MGLL, MTERF1, MTHFS,
NAAA, NAT1, NAT2, NNMT, NR0B2, NR1I2, OGDHL, OIT3, PBLD, PCK1, PCOLCE, PGLYRP2, PHYH, PON1, PON3, PPP1R1A, PPP1R3B, PRG4, PROZ, PTGDS, PTH1R, RCAN1, RIDA, RND1, SAA4,
SDS, SERPINA11, SERPINA3, SERPINA5, SIK1, SLC10A1, SLC22A1, SLC22A10, SLC22A25, SLC22A7, SLC22A9, SLC25A18, SLC25A25, SLC27A2, SLC28A1, SLC46A3, SLC51A, SLC7A2, SLCO1B1, SLCO1B3, SLCO1B7, SLPI, SPP2, SPRYD4, SRD5A1,
SULF2, SYT7, TAT, TCIM, TDO2, THRSP, TM6SF2, TMEM45A, TMPRSS6, TTC36, TTR, UGT2B10, UGT2B11, UGT2B15, UGT2B17, UGT2B28, UGT2B4, UGT2B7, UROC1, VNN1, XDH, ZG16

Gene set: PMC4010419-pone.0095307.s004.xls-down genes-ID
Study: PMC4010419
